Organism: Danio rerio
Source: Gene Ontology annotations
Aspect: molecular function
Evidence codes: ISS sequence or structural similarity

Genes annotated directly (1):
- slc16a12b (solute carrier family 16 member 12b): enables, ISS

GO term: creatine transmembrane transporter activity
Enables the transfer of creatine from one side of a membrane to the other. Creatine is a compound synthesized from the amino acids arginine, glycine, and methionine that occurs in muscle.
Identifier: GO:0005308
Parent terms: is a monocarboxylic acid transmembrane transporter activity; is a modified amino acid transmembrane transporter activity
